# DCLK1 (doublecortin like kinase 1)

Organism: Homo sapiens
Source: KEA3, prePPI library
Content: binding partners predicted by PrePPI

Interacting proteins (672):
ACVR1, MAP3K2, TBK1, SGK3, FHIP1B, ARIH2, DAB1, FRMD7, RET, PRKN, FRS2, LINGO1, MTPN, FLNA, PRKACB, MST1R, RAB11FIP3, STK4, AP2B1, SNAP25, CIT, SHC1, HSPA4, RPS6KA3, GNAO1,
SCYL3, PRKX, MYO6, PRKG2, ITK, TRIB2, AKT1, HDAC1, CTTNBP2, CAMK1, MARK3, PRKAA1, GNA13, HSP90AB1, CASK, TPT1, CLTC, EPHA8, STRADB, ACTN3, NR0B1, KLHL1, FKBP4, NEK10, RPS6KB1,
IRAK4, DAPK2, IGSF9, CSNK2A3, CDK5R2, HIPK4, APC, SQSTM1, ITSN1, CDK11B, CCNT1, ADRB2, ACTN2, MAST3, WASHC2C, SHC3, CDCA8, ABL2, MAP3K5, PDPK2P, HAX1, RAB14, DNAAF2, RPS6KB2, EMX1,
SYK, TUBA1A, EPHA7, OTP, SGK1, HSP90AA1, DAPK1, MBP, PRKCD, SEMA3A, MAP3K21, BRAF, SUMO2, GLI2, MKNK2, PLK2, OSBPL1A, PYGO2, IRS2, DGUOK, TLK1, FLT1, MATK, PDIA3, FOXG1,
EPHA2, TGFBR1, FEZF2, TNIK, IRAK1, SATB2, WNK3, LILRB1, PRKY, CSNK1A1, VTI1A, TSSK6, STK38, ERN2, NUFIP1, EGFR, RELA, CHRNA3, DGKZ, BARD1, PKN3, PPP1R12A, CDC20, MAPT, RPS6KA5,
IBTK, FEM1C, SNX17, CDKN2A, SNCA, DCX, ACTN4, TRIM71, MAP3K8, RTN4, OXSR1, CCND2, PDPK1, MASTL, DCLK2, UHMK1, MAPRE1, MARK4, NDEL1, CCNG1, NLK, DISC1, AURKA, EPHB2, DLX2,
CDC42BPA, CDH4, PHKG1, MARK2, RAF1, NEK7, DCC, RCOR1, MAP3K4, SLC11A2, TUBB2B, TOP2B, MYLK3, ZEB2, PIM3, ANKRD34A, GDF9, HTT, MAPKAPK2, RHOA, NEUROG2, MAP4K3, SLIT2, ULK1, CNTN4,
LBX1, EPHA6, PRKCE, ARHGAP26, ID4, STK39, GJA1, TBCK, RORA, RHOBTB3, SMAD3, SCARF1, NTN1, PTPRC, APLP1, ACSL4, SFN, RPS6KA6, PDLIM5, ALK, ERBB2, RIPK1, PRKCZ, MAP2K5, ITCH,
FGFR2, EPHB1, SPEG, OMG, MAPK8IP3, RIOK3, PTK2, PAK5, VIPAS39, BMX, MAP3K10, NEDD4, PRKCG, CDK14, ANKRD13C, RERG, PTPRF, CSNK2A2, EPHB6, NUMB, DMPK, PBK, TTL, BDNF, CCND1,
BARHL2, GAK, PIK3R1, TLK2, WAS, MSN, MAPRE3, CCND3, GRK7, PTK2B, PTPRZ1, ROCK2, ANAPC2, MAPK10, MYLK, NRBP2, KIDINS220, NEK5, MCC, AURKB, NKX2-6, PLK1, CDK5R1, RIPK2, NTRK3,
DCTN1, PNCK, PTCH1, AR, GUCY2F, ESR2, PRKG1, CALU, BMPR1A, BBS1, PLA2G6, CSNK1G1, CD28, RAB3A, MAP3K13, MAP3K19, LZTS1, SNAP91, NUMBL, ADNP, DRD2, MYH10, MAP4K5, DVL1, CHEK1,
YWHAZ, CFTR, LATS1, MAPK8, ERBB3, CDK2, SIPA1L1, AKT3, PIK3R4, BBS4, SHBG, INSR, TAOK2, RAB9B, PSKH1, ROCK1, PSKH2, TNK2, LAMB1, PKIA, FGFR1, KIF5C, PLCG2, CDK4, FYN,
MAP3K14, NOTCH3, CACNA1A, PARD3, TULP1, TRAF6, HDAC2, PRKD1, BCL3, NRK, SRPK1, YWHAQ, KALRN, KDR, EIF2AK2, PRKCA, CUL3, DMBX1, DPYSL2, MAPK6, CAMK2D, LHX1, PDIK1L, PLP1, PAK4,
SCYL1, SPTBN1, MAP2K7, CCNA2, GHRL, WNK2, DYRK3, FGR, LYST, TRIM28, CDK1, GNA12, VAX1, HOOK3, SPTAN1, MAPK1, MYC, PRKCQ, MUSK, BARHL1, STAT1, CSNK1E, VAV3, TLX2, CHMP7,
CDK9, PLPPR4, MAST4, EPB41L5, IGF1R, PPFIA3, RASA1, HSPA5, ACAP2, HIPK1, LRRK1, NCK2, CCNE1, RND1, PSMD3, EPHB3, TNNI3K, CSNK1D, CTNNB1, JAK1, SLIT1, EPHA4, STK32A, ANKRD34B, CAMKK2,
LHX4, CXCL12, MAPK8IP1, FGFR3, PRKAR2B, NEK8, EPHA10, CXCR4, STK32B, KIT, STK32C, NCK1, MAP4K1, DIPK2B, CXADR, GSK3B, MAP3K20, WASHC2A, SIRT1, MAPK14, NEK3, PTPN11, SRCIN1, PDGFRB, AKTIP,
MAP1B, TRIB1, TGFBR2, STAT3, TNKS, TSSK1B, STK25, GRK5, MAPKAPK5, BTRC, VCP, DYNC2LI1, LMTK3, BCL2, CAMK2A, MAP3K3, PAK3, NEK4, ROBO1, UBE3A, SMAD1, CDKL2, PRKCI, LCA5, NEK9,
CREB1, MARK1, VAV2, CAMKK1, CEP128, CALML3, IRAK3, DIPK1A, NRP1, PRKD3, MAP2K1, FN1, DUOX2, TEKT2, CSNK1G2, DBN1, SPP1, SBK1, STK3, MAP3K7, CAMK2B, ACVR2B, GIN1, SDC2, TEC,
PEX7, ANK2, JAK3, GNAQ, ABT1, CELSR2, PRKCB, MAP3K11, NRBP1, GRK2, LHX5, CSNK1A1L, FKBP1B, STAT5B, WEE2, CAMK2G, NIM1K, EZR, BBS2, AKT2, BTK, LHX8, ERBB4, CHEK2, GRIN3A,
CDK11A, CDK8, LIMK1, CYFIP1, AAK1, GRK4, SLC4A1AP, PRKAR1B, NRCAM, RAD23B, TRIB3, YWHAB, NEK6, CDKL4, PDGFRA, ACVRL1, BAIAP2, ABI2, RPS6KA2, MDGA2, MAP3K12, ROR1, ASCL1, NUAK1, LAMB2,
SRC, ARX, PCDH9, SPICE1, ARRB2, LIMK2, NEK11, SOCS3, SLIT3, NCOR2, KSR2, HOXA2, PLXNA3, NKX6-1, LDB1, TWIST1, PTPRG, NOTCH1, MINK1, DAPK3, ARL6, PIM1, SOCS1, RPGRIP1L, CHUK,
CHRNB2, HOOK1, VPS35, ATP7A, NKX2-2, STK17A, IRS1, EPHA5, MAPK3, FUT8, HGS, MYCBP2, APP, DNAI2, PLS3, MAST2, PRAG1, DNER, ULK3, MAPK4, PLK5, TBCE, PXK, SOCS2, COBL,
SEMA3F, PKDCC, LCK, RNF6, PRKACA, PICALM, MAST1, PKMYT1, SNRK, RHOJ, ATM, STRN, CSNK2A1, PLK3, TIAM1, SBK2, TSSK2, TRAPPC4, PAK6, LMNA, HCK, HSPA8, ACTN1, STX5, PTPRD,
RHOB, RPS6KA1, CDKN2C, GLI3, AKAP5, NPR1, ANKRD17, ABTB2, RYK, POU4F3, SRPK2, STK11, CAMK1D, APOE, VCAM1, ULK2, GSK3A, RXRA, YWHAE, LEF1, JAK2, CTNNA2, PAFAH1B1, EPS15, DNAJB2,
ISG15, GSC, NOTCH2, CCNB1, RAC1, NOTCH4, USP7, SOX2, RIPK3, CCDC88A, PTEN, KSR1, ILK, PRKAR2A, MGRN1, ANKRD27, BMPR1B, CEP170, MAK, MAP3K1, CILK1, ISLR2, PTPRK, POU4F2, CDK6,
CAMKV, IKBKB, EPHA3, PIM2, EP300, PKN1, LYN, CSNK1G3, DCDC2, LATS2, DCLK1, CDC42BPB, RNASEL, TRA2A, ESR1, GRK1, DDR2, DSCAM, NR4A2, GRB2, PAK1, KLF7, ITGA4, MAP2, YWHAH,
GNB1, GAS7, SEMA4F, PAK2, GNA14, TNFRSF12A, CDK5, DAB2, SCYL2, LHX6, YWHAG, ACTR3, BMPR2, DDX3X, HERPUD2, MAP2K3, PHKG2, ACVR1C, NKX2-1, NDN, NODAL, ABL1
